Muenke syndrome
Homo sapiens, Rat Genome Database disease ontology annotations

A craniosyntosis characterized by autosomal dominant inheritance, uni- or bicoronal synostosis, macrocephaly, midfacial hypoplasia, and developmental delay that has material basis in a pro250 to agr (P250R) heterozygous mutation in the FGFR3 gene on chromosome 4p16.3.

Identifier: DOID:0060703
Synonyms: FGFR3-associated coronal synostosis; FGFR3-related craniosynostosis; MNKES; Muenke nonsyndromic coronal craniosynostosis; syndrome of coronal craniosynostosis
Parent terms: is a autosomal dominant disease; is a syndrome; is a craniosynostosis
Evidence codes: EXP inferred from experiment; IAGP association of genotype and phenotype; ISS sequence or structural similarity

Genes annotated directly (1):
- FGFR3 (fibroblast growth factor receptor 3): EXP from CTD; IAGP from ClinVar; IAGP from OMIM; 12 more
